Organism: Homo sapiens
Source: KEA3, PhosphoNetworks.rawKSI library
Content: substrates found on protein microarrays (PhosphoNetworks)

Substrates (47):
AFF4, AK2, ANKRD1, CAMKK1, CC2D1A, CKM, CMTR1, CRIP2, CSDE1, CSRP2, CSRP3, EIF4H, ERCC6L, EXOSC1, FAM110D, FIP1L1, GNA12, GPBP1L1, HLCS, KHDC4, KHDRBS2, LIG1, LRRFIP1, LZTFL1, MTA1,
NUDT21, PDLIM5, POP7, PQBP1, R3HDM2, RBM17, RECQL, RUVBL2, SLC4A1AP, SSBP3, SSX2, TBX20, TDP2, TERF2IP, TRIR, UBXN1, UHMK1, XPA, XRCC4, ZCCHC14, ZNF784, ZYX

Kinase: BMP2K (BMP2 inducible kinase)
